Organism: Caenorhabditis elegans
Source: Alliance of Genome Resources disease annotations
Evidence codes: IEA electronic annotation

Associated genes (1):
- pdfr-1 (Calcitonin receptor-like protein 1): implicated via orthology, IEA based on PTH1R (Hsa)

Disease: primary failure of tooth eruption
A tooth disease characterized by incomplete tooth eruption despite the presence of a clear eruption pathway that has material basis in heterozygous mutation in the PTHR1 gene on chromosome 3p21.31.
Identifier: DOID:0111341
Synonyms: dental noneruption; PFE; Posterior Openbite, Familial; POSTERIOR OPENBITE MALOCCLUSION, FAMILIAL; Primary Failure of Eruption, Nonsyndromic; Primary Retention of Teeth
Parent terms: is a autosomal dominant disease; is a tooth disease
